Organism: Homo sapiens
Source: DisGeNET, all sources
Class: Sign or Symptom

Score 0.3 or more (58):
BDNF NPY OPRK1 SLC6A4 CREB1 DRD2 POMC ADCY1 ADCY8 ADORA1 ADORA2A RHOA AVP RUNX2 CCKBR CHRM5 CHRNA5 CHRNA7 CHRNB2 CHRNB4 CNR1 CRH CRP FAAH FOS
GNAI1 GNAO1 GNAS GRIA1 GRIA2 GRIN2A HCRT HCRTR1 HRH1 HRH2 HTR2C IFNA2 SMAD1 SMAD5 MMP9 NOS2 NPTX2 NPY2R OPRD1 OPRL1 PER1 PNOC MAPK1 MAPK3 PRL
REN SLC6A1 TACR1 PER3 PER2 CHRNA6 ARL6IP5 SMURF1

Score below 0.1, mostly text-mined (68):
- CYP2A6 (cytochrome P450 family 2 subfamily A member 6)
- SLC6A3 (solute carrier family 6 member 3)
- DRD4 (dopamine receptor D4)
- SSTR4 (somatostatin receptor 4)
- SORCS2 (sortilin related VPS10 domain containing receptor 2)
- NAT2 (N-acetyltransferase 2)
- ADH1B (alcohol dehydrogenase 1B (class I), beta polypeptide)
- ADH4 (alcohol dehydrogenase 4 (class II), pi polypeptide)
- ADRA1A (adrenoceptor alpha 1A)
- ADRA2A (adrenoceptor alpha 2A)
- ADRA2B (adrenoceptor alpha 2B)
- BCL2 (BCL2 apoptosis regulator)
- BRS3 (bombesin receptor subtype 3)
- CALM1 (calmodulin 1)
- CALM2 (calmodulin 2)
- CALM3 (calmodulin 3)
- CCK (cholecystokinin)
- LRBA (LPS responsive beige-like anchor protein)
- CHRNA3 (cholinergic receptor nicotinic alpha 3 subunit)
- CHRNA4 (cholinergic receptor nicotinic alpha 4 subunit)
- COMT (catechol-O-methyltransferase)
- CPA1 (carboxypeptidase A1)
- CRHR1 (corticotropin releasing hormone receptor 1)
- CYP2B6 (cytochrome P450 family 2 subfamily B member 6)
- CYP2B7P (cytochrome P450 family 2 subfamily B member 7, pseudogene)
- CYP2C9 (cytochrome P450 family 2 subfamily C member 9)
- CYP3A4 (cytochrome P450 family 3 subfamily A member 4)
- DBH (dopamine beta-hydroxylase)
- EDNRA (endothelin receptor type A)
- ENPEP (glutamyl aminopeptidase)
- GFAP (glial fibrillary acidic protein)
- GPR42 (G protein-coupled receptor 42)
- GRIN2B (glutamate ionotropic receptor NMDA type subunit 2B)
- GRM2 (glutamate metabotropic receptor 2)
- HTR1A (5-hydroxytryptamine receptor 1A)
- HTR1B (5-hydroxytryptamine receptor 1B)
- IL7 (interleukin 7)
- MTHFR (methylenetetrahydrofolate reductase)
- OPRM1 (opioid receptor mu 1)
- ABCB1 (ATP binding cassette subfamily B member 1)
- PPARG (peroxisome proliferator activated receptor gamma)
- SFRP2 (secreted frizzled related protein 2)
- SST (somatostatin)
- HSP90B2P (heat shock protein 90 beta family member 2, pseudogene)
- UGT2B7 (UDP glucuronosyltransferase family 2 member B7)
- PICALM (phosphatidylinositol binding clathrin assembly protein)
- FZD4 (frizzled class receptor 4)
- WASF1 (WASP family member 1)
- LPAR2 (lysophosphatidic acid receptor 2)
- SNAP91 (synaptosome associated protein 91)
- CXCR6 (C-X-C motif chemokine receptor 6)
- DIS3 (DIS3 exosome endoribonuclease and 3'-5' exoribonuclease)
- SIRT1 (sirtuin 1)
- LPAR3 (lysophosphatidic acid receptor 3)
- CHDH (choline dehydrogenase)
- ACKR3 (atypical chemokine receptor 3)
- LGR6 (leucine rich repeat containing G protein-coupled receptor 6)
- MRGPRX3 (MAS related GPR family member X3)
- MRGPRX4 (MAS related GPR family member X4)
- GPR151 (G protein-coupled receptor 151)
- OXER1 (oxoeicosanoid receptor 1)
- GPRC6A (G protein-coupled receptor class C group 6 member A)
- MRGPRX1 (MAS related GPR family member X1)
- VN1R17P (vomeronasal 1 receptor 17 pseudogene)
- GPR166P (G protein-coupled receptor 166, pseudogene)
- LINC02210-CRHR1 (LINC02210-CRHR1 readthrough)
- LOC110806262
- LINC02605 (long independently transcribed non-coding RNA 2605)

Disease: Withdrawal Symptoms
UMLS: C0087169
